RPS2P46 (Homo sapiens): relations recorded in curated interaction databases

RPS2P46 interacts with TRIM25 (BioGRID) [PMID 29117863].